GO term: anaphase-promoting complex
Species: Danio rerio
Database: Gene Ontology annotations
Description: A ubiquitin ligase complex that degrades mitotic cyclins and anaphase inhibitory protein, thereby triggering sister chromatid separation and exit from mitosis. Substrate recognition by APC occurs through degradation signals, the most common of which is termed the Dbox degradation motif, originally discovered in cyclin B.
Identifier: GO:0005680
Synonyms: anaphase promoting complex; cyclosome
Parent terms: is a nuclear ubiquitin ligase complex; is a cullin-RING ubiquitin ligase complex
Aspect: cellular component
Evidence codes: IBA biological aspect of ancestor; IEA electronic annotation; ISS sequence or structural similarity

Genes annotated directly (4):
- ube2s (ubiquitin-conjugating enzyme E2S): part of, ISS
- anapc15 (anaphase promoting complex subunit 15): part of, IEA; ISS; IBA
- cdc26 (cell division cycle 26 homolog): part of, IEA; ISS; IBA
- mad2l2 (mitotic arrest deficient 2 like 2): colocalizes with, ISS

Genes annotated directly: part of, IEA; IBA (5):
anapc1, anapc10, anapc13, anapc4, anapc5

Genes annotated directly: part of, IBA (4):
anapc2, anapc7, cdc20, fzr1b
